chondrocyte
Danio rerio, Alliance of Genome Resources curated wild-type expression

Polymorphic cell that form cartilage.

Identifier: ZFA:0009084
Synonyms: chondrocytes
Parent terms: is a GAG secreting cell; is a collagen secreting cell; part of cartilage element
Child terms with annotated genes: hypertrophic chondrocyte (2)
Aspect: zebrafish anatomy

Genes expressed here (24):
- barx1 (BARX homeobox 1): (Larval:Protruding-mouth, RNA in situ) PMID:18590717
- bglap (bone gamma-carboxyglutamate protein): (Larval:Days 14-20, RNA in situ) PMID:16458082
- cnmd (chondromodulin): (Hatching:Pec-fin, RNA in situ) PMID:18654627
- col10a1a (collagen, type X, alpha 1a): (Larval:Day 6, RNA in situ) PMID:18654627; (Larval:Protruding-mouth, RNA in situ) PMID:25609749; 1 more
- col2a1a (collagen, type II, alpha 1a): (Larval:Day 5, RT-PCR) PMID:31868592; (Pharyngula:Prim-5, RNA in situ) PMID:27060628; 7 more
- dpt (dermatopontin): (Adult, RNA in situ) PMID:23266816
- enox1 (ecto-NOX disulfide-thiol exchanger 1): (Larval:Protruding-mouth, immunohistochemistry) PMID:24247717
- enpp2 (ectonucleotide pyrophosphatase/phosphodiesterase 2): (Larval:Protruding-mouth, RNA in situ) PMID:27005960; (Larval:Day 4, RNA in situ) PMID:27005960
- epyc (epiphycan): (Pharyngula:Prim-25, RNA in situ) PMID:16458084
- gdf5 (growth differentiation factor 5): (Hatching:Pec-fin, RNA in situ) PMID:18654627
- gsc (goosecoid): (Hatching:Long-pec, RNA in situ) PMID:17704304
- lpar1 (lysophosphatidic acid receptor 1): (Larval:Protruding-mouth, RNA in situ) PMID:27005960; (Larval:Day 4, RNA in situ) PMID:27005960
- matn1 (matrilin 1): (Larval:Day 4, immunohistochemistry) PMID:24293366
- mcf2la (mcf.2 cell line derived transforming sequence-like a): (Larval:Protruding-mouth, RNA in situ) PMID:23159952
- mgp (matrix Gla protein): (Larval:Days 7-13, RNA in situ) PMID:16458082
- nkx3-2 (NK3 homeobox 2): (Larval:Days 14-20, RNA in situ) PMID:17948314; (Larval:Days 7-13, RNA in situ) PMID:17948314
- nog3 (noggin 3): (Larval:Days 7-13, RNA in situ) PMID:17948314
- runx2b (RUNX family transcription factor 2b): (Larval:Protruding-mouth, RNA in situ) PMID:17013873
- runx3 (RUNX family transcription factor 3): (Larval:Day 4, RNA in situ) PMID:17013873
- sec13 (SEC13 homolog, nuclear pore and COPII coat complex component): (Larval:Day 5, immunohistochemistry) PMID:22609279
- sec31a (SEC31 homolog A, COPII coat complex component): (Larval:Day 5, immunohistochemistry) PMID:22609279
- serpinh1b (serpin peptidase inhibitor, clade H (heat shock protein 47), member 1b): (Larval:Protruding-mouth, RNA in situ) PMID:16980978
- sox9a (SRY-box transcription factor 9a): (Hatching:Pec-fin, RNA in situ) PMID:18654627; (Larval:Days 7-13, RNA in situ) PMID:17948314; 14 more
- uxs1 (UDP-glucuronate decarboxylase 1): (Larval:Day 5, RNA in situ) PMID:20226781

Further genes annotated to more specific terms (1):
pthlha
